GO term: male genitalia morphogenesis
Species: Drosophila melanogaster
Database: Gene Ontology annotations
Description: The process in which the anatomical structures of male genitalia are generated and organized.
Identifier: GO:0048808
Parent terms: is a genitalia morphogenesis; is a male anatomical structure morphogenesis; part of male genitalia development
Child terms with annotated genes: imaginal disc-derived male genitalia morphogenesis (18)
Aspect: biological process
Evidence codes: IMP mutant phenotype

Genes annotated directly (1):
- br (broad): involved in, IMP PMID:16204218

Further genes annotated to more specific terms (18):
- Vps25 (Vacuolar protein sorting 25)
- Pvr (PDGF- and VEGF-receptor related)
- bsk (basket)
- N (Notch)
- puc (puckered)
- otk (off-track)
- mys (myospheroid)
- Fas2 (Fasciclin 2)
- slpr (slipper)
- Uvrag (UV-resistance associated gene)
- Rab5 (Rab5)
- otk2 (off-track2)
- Myo31DF (Myosin 31DF)
- hep (hemipterous)
- scaf (scarface)
- tnc (tenectin)
- rpr (reaper)
- Myo61F (Myosin 61F)
